Relations of Homo sapiens FAM234A in curated interaction databases, through Pathway Commons

FAM234A interacts with ARFGEF1 (BioGRID) [PMID 33961781]; ARFGEF2 (BioGRID) [PMID 33961781]; ATF2 (BIND) [PMID 15546613]; ATM (BioGRID) [PMID 33961781]; ATR (BioGRID) [PMID 33961781]; B3GALT4 (BioGRID) [PMID 33961781]; C19orf25 (BioGRID) [PMID 33961781]; C1orf210 (BioGRID) [PMID 33961781]; CAND2 (BioGRID) [PMID 33961781]; CCR4 (IntAct/BioGRID) [PMID 28298427]; CD27 (BioGRID) [PMID 33961781]; CD81 (IntAct) [PMID 32900848]; CD9 (IntAct) [PMID 26686862]; CIP2A (BioGRID) [PMID 33961781]; CLEC2D (BioGRID) [PMID 33961781]; CNPY2 (BioGRID) [PMID 33961781]; COG2 (BioGRID) [PMID 33961781]; COG3 (BioGRID) [PMID 33961781]; COG4 (BioGRID) [PMID 33961781]; COG5 (BioGRID) [PMID 33961781]; COG6 (BioGRID) [PMID 33961781]; COG7 (BioGRID) [PMID 33961781]; DCBLD1 (BioGRID) [PMID 33961781]; DNAAF5 (BioGRID) [PMID 33961781]; E2F4 (BIND) [PMID 11799067, 15525513, 15782160].
FAM234A interacts with EFNB1 (BioGRID) [PMID 33961781]; EFNB3 (BioGRID) [PMID 33961781]; ELOVL2 (BioGRID) [PMID 33961781]; ESR1 (BIND) [PMID 15345050]; EXOC5 (BioGRID) [PMID 33961781]; EXOC6 (BioGRID) [PMID 33961781]; EXOC6B (BioGRID) [PMID 33961781]; FASTKD1 (BioGRID) [PMID 33961781]; FBXO6 (BioGRID) [PMID 22268729, 32409323]; FKRP (BioGRID) [PMID 33961781]; GBF1 (BioGRID) [PMID 33961781]; GP9 (BioGRID) [PMID 33961781]; GPRC5D (BioGRID) [PMID 33961781]; H3-4 (BIND) [PMID 16025112]; HEATR1 (BioGRID) [PMID 33961781]; HEATR3 (BioGRID) [PMID 33961781]; HLA-DQA1 (BioGRID) [PMID 33961781]; HMOX2 (BioGRID) [PMID 33961781]; HRAS (IntAct/BioGRID) [PMID 30194290]; HTR1B (BioGRID) [PMID 33961781]; ICOS (BioGRID) [PMID 33961781]; IFRD1 (BioGRID) [PMID 33961781]; INHBE (BioGRID) [PMID 33961781]; INTS2 (BioGRID) [PMID 33961781]; IPO11 (BioGRID) [PMID 33961781].
FAM234A interacts with IPO13 (BioGRID) [PMID 33961781]; IPO7 (BioGRID) [PMID 33961781]; ITIH2 (BioGRID) [PMID 33961781]; JUN (BIND) [PMID 15546613]; KCNJ2 (IntAct) [PMID 32541000]; KIR2DL4 (BioGRID) [PMID 33961781]; KLK15 (BioGRID) [PMID 33961781]; KNTC1 (BioGRID) [PMID 33961781]; KRAS (IntAct/BioGRID) [PMID 30194290, 34079125]; LEMD3 (BioGRID) [PMID 33961781]; LETM1 (BioGRID) [PMID 33961781]; LMBR1L (BioGRID) [PMID 31073040]; LRFN1 (BioGRID) [PMID 33961781]; LYZL2 (BioGRID) [PMID 33961781]; MME (IntAct/BioGRID) [PMID 17342744]; MTOR (BioGRID) [PMID 33961781]; NF1 (BioGRID) [PMID 33961781]; NOP9 (BioGRID) [PMID 33961781]; NRAS (IntAct/BioGRID) [PMID 30194290]; PDS5A (BioGRID) [PMID 33961781]; PDS5B (BioGRID) [PMID 33961781]; PLXNA2 (BioGRID) [PMID 33961781]; PODXL2 (BioGRID) [PMID 33961781]; POLR2A (BIND) [PMID 15899964]; PRKDC (BioGRID) [PMID 33961781].
FAM234A interacts with PRRT2 (BioGRID) [PMID 33961781]; RAC2 (BioGRID) [PMID 31871319]; RBL2 (BIND) [PMID 15525513]; RHOB (BioGRID) [PMID 31871319]; RINT1 (BioGRID) [PMID 33961781]; RNF4 (BioGRID) [PMID 29180619]; RRP1 (BioGRID) [PMID 33961781]; SAAL1 (BioGRID) [PMID 33961781]; SCGB1D1 (IntAct/BioGRID) [PMID 28514442, 33961781]; SCN3B (BioGRID) [PMID 33961781]; SEC22B (BioGRID) [PMID 33961781]; SFTPC (BioGRID) [PMID 33961781]; SGCE (BioGRID) [PMID 33961781]; SLC15A4 (IntAct) [PMID 32433612]; SLC16A2 (BioGRID) [PMID 35271311]; SLC25A51 (BioGRID) [PMID 33961781]; SLC30A5 (BioGRID) [PMID 33961781]; SLC30A6 (BioGRID) [PMID 33961781]; SNX27 (BioGRID) [PMID 34315543]; SP1 (BIND) [PMID 3040262]; SPACA1 (BioGRID) [PMID 33961781]; STAG1 (BioGRID) [PMID 33961781]; STAG2 (BioGRID) [PMID 33961781]; STX12 (IntAct/BioGRID) [PMID 26186194, 28514442, 33961781]; STX5 (BioGRID) [PMID 33961781].
FAM234A interacts with SYNJ2BP (BioGRID) [PMID 31536960]; TAF1 (BIND) [PMID 15899964, 15988478]; TARBP1 (BioGRID) [PMID 33961781]; TAS2R8 (BioGRID) [PMID 33961781]; TBCD (BioGRID) [PMID 33961781]; TBRG4 (BioGRID) [PMID 33961781]; TEX29 (BioGRID) [PMID 33961781]; TFAP2A (BIND) [PMID 3040262]; TGOLN2 (BioGRID) [PMID 35696571]; THADA (BioGRID) [PMID 33961781]; TMEM17 (IntAct/BioGRID) [PMID 26638075]; TMEM214 (BioGRID) [PMID 33961781]; TMPRSS12 (BioGRID) [PMID 33961781]; TNPO1 (BioGRID) [PMID 33961781]; TNPO2 (BioGRID) [PMID 33961781]; TNPO3 (BioGRID) [PMID 33961781]; TRIM67 (BioGRID) [PMID 36215168]; TTI1 (BioGRID) [PMID 33961781]; TUBB8 (BioGRID) [PMID 33961781]; TUBGCP3 (BioGRID) [PMID 33961781]; UBE3C (BioGRID) [PMID 33961781]; UBE4A (BioGRID) [PMID 33961781]; ULBP3 (BioGRID) [PMID 33961781]; UPK2 (BioGRID) [PMID 33961781]; USP22 (BioGRID) [PMID 33961781].
FAM234A interacts with UTP20 (BioGRID) [PMID 33961781]; VAC14 (BioGRID) [PMID 33961781]; VAMP4 (BioGRID) [PMID 33961781]; VAMP5 (BioGRID) [PMID 33961781]; VIPR1 (BioGRID) [PMID 33961781]; VIPR2 (BioGRID) [PMID 33961781]; WDFY3 (BioGRID) [PMID 33961781]; XKRX (IntAct/BioGRID) [PMID 28514442, 33961781]; XPO1 (BioGRID) [PMID 33961781]; XPO4 (BioGRID) [PMID 33961781]; XPO6 (BioGRID) [PMID 33961781]; XPO7 (BioGRID) [PMID 33961781]; YBX1 (BIND) [PMID 15750632]; ZEB1 (BIND) [PMID 15674322]; ZW10 (BioGRID) [PMID 33961781]; ZWILCH (BioGRID) [PMID 33961781].